Compounds and their targets, DGIdb
Organism: Homo sapiens
Each line gives the genes, then the name.

VEGFA (TdgClinicalTrial); FLT1 (TTD) -> EW-A-401
VEGFA (binder; ChEMBL) -> BEVACIZUMAB 111IN
VEGFA (inhibitor; ChEMBL) -> PEGAPTANIB OCTASODIUM
VEGFA (inhibitor; ChEMBL) -> BROLUCIZUMAB
VEGFA (inhibitor; ChEMBL, TEND, TTD, TdgClinicalTrial); CXCL8 (PharmGKB); CCT3 (PharmGKB) -> RANIBIZUMAB
VEGFA (inhibitor; ChEMBL, TTD); ANGPT2 (inhibitor; ChEMBL, TTD) -> VANUCIZUMAB
VEGFA (inhibitor; ChEMBL, TTD); FLT1 (TdgClinicalTrial); KDR (TdgClinicalTrial) -> ABICIPAR PEGOL
VEGFB (TdgClinicalTrial) -> VEGF-2
VEGFC (PharmGKB); PADI4 (PharmGKB); BRINP3 (PharmGKB) -> URIC ACID
VEGFC (TTD) -> VGX-100
VHL (CIViC) -> ANTI-VEGF MONOCLONAL ANTIBODY
VHL (GuideToPharmacology) -> MS8815
VHL (JAX-CKB) -> STF-62247
VHL (JAX-CKB) -> ELR510444
VHL (JAX-CKB); IDH1 (CIViC, JAX-CKB) -> BPTES
VHL (JAX-CKB); PBRM1 (JAX-CKB) -> MYELOID CELL LEUKEMIA 1 INHIBITOR PRT1419
VHL (JAX-CKB); TP53 (JAX-CKB) -> PT2399
VHL (JAX-CKB); TP53 (JAX-CKB) -> Unspecified VEGFR inhibitor
VIM (NCI) -> GANGLIOSIDE GM2
VIM (other/unknown; ChEMBL) -> PRITUMUMAB
VIPR1 (agonist; GuideToPharmacology) -> PHM
VIPR1 (agonist; GuideToPharmacology); ADCYAP1R1 (agonist; GuideToPharmacology); VIPR2 (agonist; GuideToPharmacology) -> [125I]PACAP-27
VIPR1 (agonist; GuideToPharmacology); ADCYAP1R1 (agonist; GuideToPharmacology); VIPR2 (agonist; GuideToPharmacology) -> PACAP-27
VIPR1 (agonist; GuideToPharmacology); ADCYAP1R1 (agonist; GuideToPharmacology); VIPR2 (agonist; GuideToPharmacology) -> [ARG16]CHICKEN SECRETIN
VIPR1 (agonist; GuideToPharmacology); VIPR2 (agonist; GuideToPharmacology) -> PHI
VIPR1 (agonist; GuideToPharmacology); VIPR2 (agonist; GuideToPharmacology) -> HELODERMIN
VIPR1 (agonist; GuideToPharmacology); VIPR2 (agonist; GuideToPharmacology); ADCYAP1R1 (agonist; GuideToPharmacology) -> [125I]VIP (HUMAN, MOUSE, RAT)
VIPR1 (inhibitor; GuideToPharmacology); VIPR2 (inhibitor; GuideToPharmacology); ADCYAP1R1 (inhibitor; GuideToPharmacology) -> PG 97-269
VIPR2 (TTD) -> RG-7103
VIPR2 (TTD) -> PEMZIVIPTADIL
VIPR2 (agonist, inhibitor; GuideToPharmacology); ADCYAP1R1 (agonist; GuideToPharmacology); VIPR1 (agonist; GuideToPharmacology) -> PG 99-465
VIPR2 (agonist; GuideToPharmacology) -> [125I]BAY 55-9837
VIPR2 (agonist; GuideToPharmacology); ADCYAP1R1 (agonist; GuideToPharmacology) -> MAXADILAN
VIPR2 (agonist; GuideToPharmacology); ADCYAP1R1 (agonist; GuideToPharmacology); VIPR1 (agonist; GuideToPharmacology) -> BAY 55-9837
VIPR2 (agonist; GuideToPharmacology); ADCYAP1R1 (agonist; GuideToPharmacology); VIPR1 (agonist; GuideToPharmacology) -> [ALA11,22,28]VIP
VIPR2 (agonist; GuideToPharmacology); ADCYAP1R1 (agonist; GuideToPharmacology); VIPR1 (agonist; GuideToPharmacology) -> [LYS15,ARG16,LEU27]VIP-(1-7)/GRF-(8-27)-NH2
VIPR2 (agonist; GuideToPharmacology); VIPR1 (agonist; GuideToPharmacology) -> N-STEARYL-[NLE17]VIP
VIPR2 (agonist; GuideToPharmacology); VIPR1 (agonist; GuideToPharmacology) -> PHV
VIPR2 (agonist; GuideToPharmacology); VIPR1 (agonist; GuideToPharmacology) -> RO 25-1392
VIPR2 (inhibitor; GuideToPharmacology); VIPR1 (inhibitor; GuideToPharmacology); ADCYAP1R1 (inhibitor; GuideToPharmacology) -> N-STEARYL-[NLE17] NEUROTENSIN-(6-11)/VIP-(7-28)
